# congenital fibrosis of the extraocular muscles 5

Organism: Xenopus tropicalis
Source: Alliance of Genome Resources disease annotations
Evidence codes: IEA electronic annotation

A congenital fibrosis of the extraocular muscles that has material basis in homozygous or compound heterozygous mutation in the COL25A1 gene on chromosome 4q25.

Associated genes (1):
- col25a1.2 (collagen, type XXV, alpha 1, gene 2): implicated via orthology, IEA based on COL25A1 (Hsa)

Identifier: DOID:0081020
Synonyms: CFEOM5; COL25A1-RELATED CONDITION; congenital fibrosis of extraocular muscles 5
Parent terms: is a autosomal recessive disease; is a congenital fibrosis of the extraocular muscles; is a Hereditary Eye Diseases
